GO term: hypotonic response
Species: Bos taurus
Database: Gene Ontology annotations
Description: Any process that results in a change in state or activity of a cell or an organism (in terms of movement, secretion, enzyme production, gene expression, etc.) as a result of detection of, or exposure to, a hypotonic environment, i.e. an environment with a lower concentration of solutes than the organism or cell.
Identifier: GO:0006971
Synonyms: hypo-osmotic response
Parent terms: is a response to osmotic stress
Child terms with annotated genes: cellular hypotonic response (2)
Aspect: biological process
Evidence codes: IEA electronic annotation

Genes annotated directly (1):
- SLC12A5 (solute carrier family 12 member 5): involved in, IEA

Further genes annotated to more specific terms (2):
SLC4A11, MYLK
